Organism: Mus musculus
Source: miEAA, miRTarBase mature

microRNAs (2):
mmu-miR-34b-5p mmu-miR-541-5p

microRNA set: Kcnq2
